# enantiomers

Organism: Homo sapiens
Source: Harmonizome dataset GeneRIF Biological Term Annotations
Set type: biological term
Association: gene-biological term associations from literature-supported statements describing functions of genes
Measurement: association by literature curation

Genes (14):
ABCB1 CYP2C19 CYP17A1 ORM2 ORM1 MMP2 UGT2B7 CYP2D6 CYP2C9 CYP21A2 FPR2 VKORC1 SLCO2B1 FPGS
